autosomal dominant adult-onset leukodystrophy without amyloid angiopathy
Homo sapiens, Alliance of Genome Resources disease annotations

A leukodystrophy characterized by adult onset of variable neurologic symptoms, including recurrent hemiplegic migraine associated with transient focal deficits, progressive motor abnormalities, and cognitive decline; brain imaging changes involving the deep cerebral white matter, posterior limb of the internal capsule, middle cerebellar peduncles, cerebral peduncles, and globus pallidus; micro- to macrocystic degeneration and cystatin C aggregates in the neuropil; and decreased cystatin C levels in serum and cerebrospinal fluid that has material basis in heterozygous mutation in the CST3 gene on chromosome 20p11.

Identifier: DOID:0070788
Synonyms: ADLDWA
Parent terms: is a autosomal dominant disease; is a leukodystrophy
Evidence codes: IAGP association of genotype and phenotype

Associated genes (1):
- CST3 (cystatin C): implicated, IAGP
